Organism: Xenopus tropicalis
Source: Gene Ontology annotations
Aspect: biological process
Evidence codes: IBA biological aspect of ancestor; IEA electronic annotation

Genes annotated directly (3):
- fcsk (fucose kinase): acts upstream of or within, IEA | involved in, IBA
- fpgtl (fucose-1-phosphate guanylyltransferase like): involved in, IBA
- LOC116410499: involved in, IBA

GO term: GDP-L-fucose salvage
The formation of GDP-L-fucose from L-fucose, without de novo synthesis. L-fucose is phosphorylated by fucokinase and then converted by fucose-1-phosphate guanylyltransferase (EC:2.7.7.30).
Identifier: GO:0042352
Synonyms: GDP-L-fucose biosynthesis, salvage pathway; GDP-L-fucose biosynthetic process, salvage pathway
Parent terms: is a GDP-L-fucose biosynthetic process; is a metabolic compound salvage
